# positive regulation of melanization defense response

Organism: Drosophila melanogaster
Source: Gene Ontology annotations
Aspect: biological process
Evidence codes: IEA electronic annotation; IGI genetic interaction; IMP mutant phenotype

Any process that increases the rate or extent of the melanization defense response during injury or invasion.

Genes annotated directly (7):
- Hayan (hayan): involved in, IMP PMID:31018123; IEA
- Sp7 (Serine protease 7): involved in, IMP PMID:16256951; IGI with PPO1 PMID:31018123; IEA
- bnl (branchless): acts upstream of, IMP PMID:32396065
- psh (persephone): involved in, IGI with Hayan PMID:31018123; IEA
- GNBP3 (Gram-negative bacteria binding protein 3): involved in, IMP PMID:30735676
- modSP (modular serine protease): involved in, IGI with Sp7 PMID:31018123
- btl (breathless): acts upstream of, IMP PMID:32396065

Genes annotated directly: involved in, IEA (7):
- teq (Tequila)
- CG30371 (uncharacterized protein)
- CG3700 (uncharacterized protein)
- CG1299 (uncharacterized protein)
- CG30375 (uncharacterized protein)
- CG9733 (uncharacterized protein)
- CG4927 (uncharacterized protein)

Identifier: GO:0035008
Synonyms: positive regulation of melanization defence response; up regulation of melanization defense response; up-regulation of melanization defense response; upregulation of melanization defense response
Parent terms: is a positive regulation of metabolic process; is a regulation of melanization defense response; is a positive regulation of innate immune response
Regulates: positively regulates melanization defense response
